Organism: Homo sapiens
Source: ChEA3 tissue library, upper GI
Content: genes co-expressed with the factor in samples of this tissue

Co-expressed genes (300):
CALHM1, BTF3L4P2, SACK1E, MEX3D, SAMD10, RP11-463D19.2, RANP4, RP11-433A19.2, IRX5, INTS4, MTCYBP12, RPL7P38, RPL7AP28, MPND, AC004381.6, JADE3, TICAM1, CHST2, RP11-874G11.1, CD46P1, SLC18A2, RP11-312A15.3, CFAP53P1, RPL21P6, ABC13-47656900H15.1,
NPIPB7, CA1, CA2, GCDH, TPT1P8, CBY2, RP11-1021N1.1, INSM2, MARCHF3, STRADBP1, FAM90A15, FRG2B, CUBNP2, FAM90A14, FAM90A9, FAM90A16, AP000949.1, FAM90A18, FAM90A19, FAM90A3, FAM90A5, HNRNPA1P2, VN1R12P, RP11-374M1.10, CICP9,
RPS24P7, RP11-613C6.4, GATA1, RYKP1, RP11-751K21.1, TPRG1L, MAGEB16, TSHB, RP11-925D8.1, PTTG3P, KIF20A, EXOC3L1, GLIPR1L1, KRTCAP3, CTB-85P21.1, ANKRD9, RP11-715I4.1, RPSAP45, CTSLP8, RHEBP1, PMS2P5, RBM38, MAP2K3, EIF5, DRD4,
AC009313.2, INS-IGF2, RBM42, KATNBL1P2, LOXL1, UBE2FP3, RP11-505K1.1, HMGN1P8, RP11-267M23.7, UCMA, DEDD2, HORMAD2, HNRNPA1P36, RP11-166B2.1, PYY, RP11-641C17.2, CCNB2, TRNAU1AP, KCNT1, SLC25A41, FHIP1B, STRCP1, CBFA2T3, CYP26A1, ANK1,
SLC22A8, RELB, CTD-3006G17.2, NPY6RP, RP11-271K11.5, RP11-383G10.3, CCRL2, HGD, BIN3, MAN2A2, AKNA, TNNI3, SSX2IP, DCUN1D5, C4orf51, TOE1, RAG1, C10orf95, RPIA, INO80B, RP11-343B5.1, POGK, RP11-55K22.2, PDE6G, LSM12P1,
POMGNT1, ST20, MFSD2B, NANS, ASMT, KCNH8, RP11-356M20.2, AIDA, PROSER2, SLC22A4, NDEL1, PLGRKT, GOLPH3, RPL17P25, TMUB2, BABAM1, RP11-364L4.1, GID8, NATD1, RIOK3, LRRC74A, ARL6IP1, GFRA3, RPL35AP15, TBC1D25,
RPS6, RPSAP31, RAB36, HEATR4, PRDX3, KDM4A, USP36, PIM2, CFAP58, NT5E, OFD1P6Y, CYP4F30P, PLEKHM2, NUDT1, KLC3, HEMGN, CCNA2, PNMT, RP13-347D8.7, SIAH2, PNPLA6, NHLH2, PIN1, CCDC15, C6orf118,
UTP6, CYYR1, PPOX, DAP, ERG28, TRIM60P16, ZNF628, MKRN2OS, ERAL1, DDI2, TMEM105, RP11-758I14.3, PSMC1P5, SLC25A10, KRI1, CT62, RP11-801G16.2, UCP3, ARRDC2, STYK1, TTC1, PIM1, MFSD12, CCNG1, YPEL3,
QRICH2, CHCHD10, CR392000.1, BSG, RP11-166J5.1, CTD-2562G15.2, CDC20, SACK1D, MRPL18, COG3, SLC4A1, CAPS2, CRELD2, EIF2B4, MAD2L1, ASH2L, D2HGDH, PTPRU, TFE3, PON1, CDC34, APOBEC2, FIZ1, CYB5D1, RPL23AP77,
ACTL11P, OR7E38P, SNX29P1, PHF8, AL513412.1, TFIP11, RP11-460I13.6, CACNA1I, SLC25A21, KIF14, FBRSL1, DHRS11, SYVN1, SLC4A5, POLR3A, SPTBN4, AHRR, RP11-490K7.1, MRPS22, CCDC9, RPE, GLP1R, RGCC, RPL23AP35, AL592183.1,
MRPL55, MTA3, CTD-2576F9.1, SART3, RP11-545E8.1, GRTP1, NUP153, ELOBP1, VPS16, RUMY3, TOP1, DSN1, RMDN2, ZNF816-ZNF321P, OGFOD3, TRMU, AC007325.2, CORO2A, SERP1, KNDC1, SLC7A6OS, CKS2, BRMS1, ECH1, DNAJC24,
AC017080.1, ZNF76, PTTG1, TSPAN2, SEMA4G, EYA2, MKRN1, ZNF726, NEK2, INTS2, SUMF1, TMEM222, RSL24D1P8, HBM, MAGI1, WASH3P, POLR1A, ZDHHC23, PALM2AKAP2, STX1B, ARFIP2, SMCO4, LGALS1, CBX8, DROSHA

Transcription factor: ZBTB48 (zinc finger and BTB domain containing 48)
